# ZNF527 (zinc finger protein 527)

Organism: Homo sapiens
Source: ChEA3 tissue library, innate immunity
Content: genes co-expressed with the factor in samples of this tissue

Co-expressed genes (300):
SAG, PGM5P2, EXPH5, AC073065.3, MCF2L2, CHST6, RP11-111M22.2, AC156455.2, NPFFR1, ZBTB8B, SPP2, REXO1L1P, SPINK9, KCNJ6, GEMIN6, CFAP74, PPIAL4G, RIMS2, HNRNPA1P54, RPS6KA5, SCRG1, RP11-229P13.2, CYP3A5, PCDHB1, MAB21L3,
PGBD4, MANSC1, PLA2R1, ZNF280B, GCNT3, CRPPA, NEK5, ZC3H8, RIC8B, HLA-V, ASB3, SPIRE2, FAM107A, DEPDC4, ZNF891, DCD, CHST12, GJD2, MYLK3, CA5A, ZNF835, SRGAP1, RNFT2, PDE10A, OR9Q1,
SLC24A2, HOXB13, SLC4A5, ZBTB8A, MGAT4C, AC006509.7, RP11-93O17.2, NMD3, NAV3, RP5-994D16.11, MECOM, WDR31, NAALADL2, TBC1D8B, RP11-24B13.2, SIX3, GSTO2, SCN2B, CPEB1, MROH7, COL8A1, ETFBKMT, AC000095.12, CDH19, PLAG1,
SRRM4, ZNF829, CEP41, GUSBP3, FAM221A, SLC35A3, IGSF9, WDR93, KSR2, RP11-324H7.1, RAD54L2, SCYL3, TTC19, ZBTB25, MC2R, SPATA17, PCDHA5, ZNF268, ANXA8L1, ADAMTSL3, OSBPL6, RP11-814E24.1, NEUROD1, SKINT1L, RASEF,
IRAK1BP1, RNF152, CTD-2062F14.2, CDC27P1, EYA1, AC004386.4, GSDMB, AGBL4, ANKS1B, GPLD1, TMPRSS4, SLC13A5, ZNF26, NOS1, ZNF397, FBXL18, TRIM72, CDIN1, CLDN4, RP11-307A17.2, FRK, SLC9A4, TTLL5, ARID5B, PRRT2,
LETM1, GOLGA6L2, GDPGP1, PKD1L2, RHD, ZNF462, DPP6, GOLGA6L22, SULT1B1, TRMT9B, POTEC, CYP4F8, PRSS27, TCF21, TOGARAM2, H2BC26, SLC3A1, EEF1A1P31, H4C15, OLA1P2, TRIM73, CFAP54, ARHGEF26, MARVELD3, CIBAR1P2,
TMTC3, GRAMD4P3, RP11-350O14.18, AC008914.1, PRKAR2A, FAM228B, RP11-578F21.4, HEPACAM, KRT15, METTL21A, COL28A1, ALG14, MS4A2, RP11-38O23.4, PIWIL3, LIPH, PLPP2, WFDC1, DNAL1, KLRD1, MRPS23, ERBB3, AFG2A, ATAD3C, PLD5,
ZNF546, TMEM212, BTBD9, SYT14, RBM22P2, INPP5F, NRN1, AL023875.1, CLDN11, ABCC9, CFAP69, GYG2P1, CMB9-22P13.1, Z97634.3, SHISA2, MGA, FGF13, BMPR1B, ZNF70, SENP5, MINAR2, ATP10B, CNKSR3, LIX1, PTPN14,
ZNF442, NANOG, GABBR2, CTD-2521M24.4, CNDP1, RP11-484L7.1, ADAM32, MMS22L, AC008132.13, CCBE1, ELAPOR1, ZNF426, RP5-928E24.4, GLIPR1L2, RP11-354K4.1, RPS3AP46, AC008565.1, FANCD2, SLC35G5, LCTL, EML6, RNF215, FUT2, DIP2C-AS1, KLB,
MYO15A, ZNF66, SLC4A1, RP11-44D5.1, FLRT2, LRRC74BNL, NOPCHAP1, TMEM220, EFCAB11, METTL8, ONECUT3, PIPSL, KCNE4, FGF8, SHOX, AC009060.1, SLC26A4, CFAP92, SLC15A1, RP11-628J14.1, HERC2P8, U2AF1L4, SHROOM4, CCDC122, ZNF665,
RILPL1, MOGAT3, TYRO3, DNAI4, RP11-358L22.2, SHH, COG8, GALNT9, TMEM45A, UBXN6, WTIP, WDR43, KDELR1, SCLY, FSIP2, HTN1, KLHL30, HAS2, HERC2P5, SMAD2, ANK3, TRIML2, VWDE, TMEM144, CDKL5,
USHBP1, TFAP4, KLK2, DNASE1, C8orf34, DNAH2, MARCKSL1P2, KPNA5, PPP1R13L, OCLN, C2CD3, KCNH5, YIPF4, TCF23, NAP1L6P, KRT26, C2orf81, EFCAB12, SLC25A16, C4orf36, PLEKHH2, MARVELD2, ZDHHC15, RP11-492I2.1, ZNF688
